Mental Retardation, X-Linked Nonsyndromic
Homo sapiens, DisGeNET, all sources

UMLS: C3501611
Class: Disease or Syndrome

Score 0.3 or more (13):
- AGTR2 (angiotensin II receptor type 2)
- CLCN4 (Cl-/H+ antiporter 4)
- DLG3 (discs large MAGUK scaffold protein 3)
- ACSL4 (acyl-CoA synthetase long chain family member 4)
- GDI1 (GDP dissociation inhibitor 1)
- SYP (synaptophysin)
- ZNF711 (ZFX family zinc finger ZNF711)
- AP1S2 (adaptor related protein complex 1 subunit sigma 2)
- ARHGEF6 (Rac/Cdc42 guanine nucleotide exchange factor 6)
- HUWE1 (HECT, UBA and WWE domain containing E3 ubiquitin protein ligase 1)
- FTSJ1 (FtsJ RNA 2'-O-methyltransferase 1)
- PTCHD1 (patched domain containing 1)
- ZNF81 (zinc finger protein 81)

Score 0.1 to 0.3 (2):
RLIM, NLGN4X

Score below 0.1, mostly text-mined (1):
- DMD (dystrophin)
